Organism: Homo sapiens
Source: Harmonizome dataset COMPARTMENTS Text-mining Protein Localization Evidence Scores
Set type: cellular component
Association: protein-cellular component associations from automated text-mining of biomedical literature
Measurement: association by text-mining

Genes (105):
- GORASP2 (golgi reassembly stacking protein 2)
- RAB33B (RAB33B, member RAS oncogene family)
- MAN2A1 (mannosidase alpha class 2A member 1)
- GOSR2 (golgi SNAP receptor complex member 2)
- GOLIM4 (golgi integral membrane protein 4)
- TAMALIN (trafficking regulator and scaffold protein tamalin)
- RAB6A (RAB6A, member RAS oncogene family)
- ACP3 (acid phosphatase 3)
- GOLPH3 (golgi phosphoprotein 3)
- STX5 (syntaxin 5)
- HCK (HCK proto-oncogene, Src family tyrosine kinase)
- SDHB (succinate dehydrogenase complex iron sulfur subunit B)
- VPS52 (VPS52 subunit of GARP complex)
- TGOLN2 (trans-golgi network protein 2)
- TRAPPC10 (trafficking protein particle complex subunit 10)
- VPS45 (vacuolar protein sorting 45 homolog)
- TRAPPC9 (trafficking protein particle complex subunit 9)
- MGAT4C (MGAT4 family member C)
- ST6GAL1 (ST6 beta-galactoside alpha-2,6-sialyltransferase 1)
- ARL13A (ARF like GTPase 13A)
- CYTH1 (cytohesin 1)
- SNAP29 (synaptosome associated protein 29)
- DLEU2L (deleted in lymphocytic leukemia 2 like)
- FURIN (furin, paired basic amino acid cleaving enzyme)
- MATN4 (matrilin 4)
- AP3D1 (adaptor related protein complex 3 subunit delta 1)
- MAN1A1 (mannosidase alpha class 1A member 1)
- SYS1 (SYS1 golgi trafficking protein)
- COPZ2 (coat protein complex I subunit zeta 2)
- PIK3R4 (phosphoinositide-3-kinase regulatory subunit 4)
- MON2 (MON2 regulator of endosome-to-Golgi trafficking)
- RER1 (retention in endoplasmic reticulum sorting receptor 1)
- SORT1 (sortilin 1)
- RAB1A (RAB1A, member RAS oncogene family)
- SEZ6L2 (seizure related 6 homolog like 2)
- GRK4 (G protein-coupled receptor kinase 4)
- FTL (ferritin light chain)
- FTH1 (ferritin heavy chain 1)
- VPS41 (VPS41 subunit of HOPS complex)
- SORL1 (sortilin related receptor 1)
- MARCHF7 (membrane associated ring-CH-type finger 7)
- COPZ1 (coat protein complex I subunit zeta 1)
- INPP5J (inositol polyphosphate-5-phosphatase J)
- COG3 (component of oligomeric golgi complex 3)
- ICA1 (islet cell autoantigen 1)
- VPS53 (VPS53 subunit of GARP complex)
- HGS (hepatocyte growth factor-regulated tyrosine kinase substrate)
- MGAM (maltase-glucoamylase)
- ADAM28 (ADAM metallopeptidase domain 28)
- FUT7 (fucosyltransferase 7)
- GPSM1 (G protein signaling modulator 1)
- RAB2A (RAB2A, member RAS oncogene family)
- DNM1L (dynamin 1L)
- VPS8 (VPS8 subunit of CORVET complex)
- VPS18 (VPS18 core subunit of CORVET and HOPS complexes)
- FUT1 (fucosyltransferase 1 (H blood group))
- ARF1 (ARF GTPase 1)
- VPS54 (VPS54 subunit of GARP complex)
- NSF (N-ethylmaleimide sensitive factor, vesicle fusing ATPase)
- ALPG (alkaline phosphatase, germ cell)
- ALPL (alkaline phosphatase, biomineralization associated)
- ALPP (alkaline phosphatase, placental)
- KDELR1 (KDEL endoplasmic reticulum protein retention receptor 1)
- CD1E (CD1e molecule)
- ATP6V0A4 (ATPase H+ transporting V0 subunit a4)
- PMP22 (peripheral myelin protein 22)
- SNX3 (sorting nexin 3)
- CCDC62 (coiled-coil domain containing 62)
- ATP11A (ATPase phospholipid transporting 11A)
- B4GALT1 (beta-1,4-galactosyltransferase 1)
- PIK3C3 (phosphatidylinositol 3-kinase catalytic subunit type 3)
- FUT2 (fucosyltransferase 2 (H blood group))
- TFR2 (transferrin receptor 2)
- B4GALNT1 (beta-1,4-N-acetyl-galactosaminyltransferase 1)
- VPS11 (VPS11 core subunit of CORVET and HOPS complexes)
- HFE (homeostatic iron regulator)
- KLRC3 (killer cell lectin like receptor C3)
- B4GALT6 (beta-1,4-galactosyltransferase 6)
- ETFA (electron transfer flavoprotein subunit alpha)
- TCIRG1 (T cell immune regulator 1, ATPase H+ transporting V0 subunit a3)
- PHEX (phosphate regulating endopeptidase X-linked)
- APP (amyloid beta precursor protein)
- ATP6V0A2 (ATPase H+ transporting V0 subunit a2)
- ADAMTS5 (ADAM metallopeptidase with thrombospondin type 1 motif 5)
- RASD1 (ras related dexamethasone induced 1)
- USP9X (ubiquitin specific peptidase 9 X-linked)
- ASGR2 (asialoglycoprotein receptor 2)
- ASGR1 (asialoglycoprotein receptor 1)
- NMT1 (N-myristoyltransferase 1)
- RAB10 (RAB10, member RAS oncogene family)
- SNX1 (sorting nexin 1)
- COL6A1 (collagen type VI alpha 1 chain)
- NPTN (neuroplastin)
- DPP4 (dipeptidyl peptidase 4)
- CFP (complement factor properdin)
- RFX1 (regulatory factor X1)
- CTSB (cathepsin B)
- CDKN2A (cyclin dependent kinase inhibitor 2A)
- MGAT5 (alpha-1,6-mannosylglycoprotein 6-beta-N-acetylglucosaminyltransferase)
- EXOC3 (exocyst complex component 3)
- PSAP (prosaposin)
- ATP6V0A1 (ATPase H+ transporting V0 subunit a1)
- GSTM1 (glutathione S-transferase mu 1)
- PSEN2 (presenilin 2)
- ENGASE (endo-beta-N-acetylglucosaminidase)

Gene set: golgi cisterna
Any of the thin, flattened membrane-bounded compartments that form the central portion of the Golgi complex. (Gene Ontology, GO_0031985)
